Kinase: SIK1 (salt inducible kinase 1)
Species: Homo sapiens
Database: KEA3, Cheng.KSIN library
Content: kinase-substrate interactions compiled by Cheng and colleagues

Substrates (5):
ZYX, CRK, ASAP2, CBL, KCNIP2
